Organism: Schizosaccharomyces pombe
Source: PomBase single-locus phenotype annotations (part 3 of 3)

Genes whose perturbation gives this phenotype, continued:
- sck2: sck2delta (deletion, cell viability assay) PMID:34984977; sck2delta (deletion, cell growth assay) PMID:37787768
- scn3: scn3delta (deletion, cell growth assay) PMID:37787768
- scp1: scp1delta (deletion, cell growth assay) PMID:37787768
- sdc1: sdc1delta (deletion, cell growth assay) PMID:37787768
- sdd3: sdd3delta (deletion, cell growth assay) PMID:37787768
- sde2: sde2delta (deletion, cell growth assay) PMID:37787768
- sdg1: sdg1delta (deletion, cell growth assay) PMID:37787768
- sdh2: sdh2delta (deletion, cell viability assay) PMID:34984977; sdh2delta (deletion, cell growth assay) PMID:37787768
- sdh8: sdh8delta (deletion, cell growth assay) PMID:37787768
- sdj1: sdj1delta (deletion, cell growth assay) PMID:37787768
- sdo1: sdo1delta (deletion, cell growth assay) PMID:37787768
- sdu1: sdu1delta (deletion, cell growth assay) PMID:37787768
- sec28: sec28delta (deletion, cell growth assay) PMID:37787768
- sec65: sec65delta (deletion, cell growth assay) PMID:37787768
- sec67: sec67delta (deletion, cell growth assay) PMID:37787768
- sec71: sec71delta (deletion, cell growth assay) PMID:37787768
- sec72: sec72delta (deletion, cell growth assay) PMID:37787768
- sec74: sec74delta (deletion, cell growth assay) PMID:37787768
- seh1 (GATOR2-SEACAT complex WD repeat subunit Seh1): seh1delta (deletion, cell growth assay) PMID:37787768
- sep1: sep1delta (deletion, cell growth assay) PMID:37787768
- ser1: ser1delta (deletion, cell growth assay) PMID:37787768
- set1: set1delta (deletion, cell growth assay) PMID:37787768
- sey1: sey1delta (deletion, cell growth assay) PMID:37787768
- sfp1: sfp1delta (deletion, cell growth assay) PMID:37787768
- sfr1: sfr1delta (deletion, cell growth assay) PMID:37787768
- sft1: sft1delta (deletion, cell growth assay) PMID:37787768
- sft2: sft2delta (deletion, cell growth assay) PMID:37787768
- sgf11: sgf11delta (deletion, cell growth assay) PMID:37787768
- sgf29: sgf29delta (deletion, cell growth assay) PMID:37787768
- sgf73: sgf73delta (deletion, cell growth assay) PMID:37787768
- sgo1: sgo1delta (deletion, cell growth assay) PMID:37787768
- shd1: shd1delta (deletion, cell growth assay) PMID:37787768
- shk2: shk2delta (deletion, cell growth assay) PMID:37787768
- shm1: shm1delta (deletion, cell growth assay) PMID:37787768
- shm2: shm2delta (deletion, cell growth assay) PMID:37787768
- sib1: sib1delta (deletion, cell growth assay) PMID:37787768
- sib2: sib2delta (deletion, cell growth assay) PMID:37787768
- sib3: sib3delta (deletion, cell growth assay) PMID:37787768
- sif2: sif2delta (deletion, cell growth assay) PMID:37787768
- sif3: sif3delta (deletion, cell growth assay) PMID:37787768
- sim3: sim3delta (deletion, cell growth assay) PMID:37787768
- sip1: sip1delta (deletion, cell growth assay) PMID:37787768
- sir1: sir1delta (deletion, cell growth assay) PMID:37787768
- skb5: skb5delta (deletion, cell growth assay) PMID:37787768
- ski2: ski2delta (deletion, cell growth assay) PMID:37787768
- ski3: ski3delta (deletion, cell growth assay) PMID:37787768
- sle1: sle1delta (deletion, cell growth assay) PMID:37787768
- sls1: sls1delta (deletion, cell growth assay) PMID:37787768
- smd3: smd3delta (deletion, cell growth assay) PMID:37787768
- smp1: smp1delta (deletion, cell growth assay) PMID:37787768
- smp4: smp4delta (deletion, cell growth assay) PMID:37787768
- sno1: sno1delta (deletion, cell growth assay) PMID:37787768
- snz1 (pyridoxal 5'-phosphate synthase (glutamine hydrolyzing)): snz1delta (deletion, cell growth assay) PMID:37787768
- sod2: sod2delta (deletion, cell growth assay) PMID:37787768
- sod22: sod22delta (deletion, cell growth assay) PMID:37787768
- spa1: spa1delta (deletion, cell growth assay) PMID:37787768
- SPBC460.04c: SPBC460.04cdelta (deletion, cell growth assay) PMID:37787768
- spc1: spc1delta (deletion, cell growth assay) PMID:37787768
- spc19: spc19delta (deletion, cell growth assay) PMID:37787768
- spc34: spc34delta (deletion, cell growth assay) PMID:37787768
- spd2: spd2delta (deletion, cell growth assay) PMID:37787768
- spe1: spe1delta (deletion, cell growth assay) PMID:37787768
- spe2: spe2delta (deletion, cell growth assay) PMID:37787768
- spf1: spf1delta (deletion, cell growth assay) PMID:37787768
- spf38: spf38delta (deletion, cell growth assay) PMID:37787768
- spn1 (septin Spn1): spn1delta (deletion, cell growth assay) PMID:37787768
- SPNCRNA.4472: SPNCRNA.4472delta (deletion, cell growth assay) PMID:34984977
- spo13: spo13delta (deletion, cell growth assay) PMID:37787768
- spo2: spo2delta (deletion, cell growth assay) PMID:37787768
- SPOM_SPAC1039.01: SPAC1039.01delta (deletion, cell growth assay) PMID:37787768
- SPOM_SPAC1039.07C: SPAC1039.07cdelta (deletion, cell growth assay) PMID:37787768
- SPOM_SPAC1039.08: soa1delta (deletion, cell growth assay) PMID:37787768
- SPOM_SPAC1093.07: SPAC1093.07delta (deletion, cell growth assay) PMID:37787768
- SPOM_SPAC11D3.15 (ATP-hydrolizing 5-oxoprolinase): oxp1delta (deletion, cell growth assay) PMID:37787768
- SPOM_SPAC1399.06 (uncharacterized protein): SPAC1399.06delta (deletion, cell growth assay) PMID:37787768
- SPOM_SPAC14C4.07: SPAC14C4.07delta (deletion, cell growth assay) PMID:37787768
- SPOM_SPAC14C4.10C (Nudix family hydrolase): SPAC14C4.10cdelta (deletion, cell growth assay) PMID:37787768
- SPOM_SPAC15A10.06: nhx1delta (deletion, cell growth assay) PMID:37787768
- SPOM_SPAC16A10.03C: SPAC16A10.03cdelta (deletion, cell growth assay) PMID:37787768
- SPOM_SPAC1782.02C: SPAC1782.02cdelta (deletion, cell growth assay) PMID:37787768
- SPOM_SPAC17A2.07C: SPAC17A2.07cdelta (deletion, cell growth assay) PMID:37787768
- SPOM_SPAC17A5.05C: SPAC17A5.05cdelta (deletion, cell growth assay) PMID:37787768
- SPOM_SPAC17G6.03: efn3delta (deletion, cell growth assay) PMID:37787768
- SPOM_SPAC1805.14: SPAC1805.14delta (deletion, cell growth assay) PMID:37787768
- SPOM_SPAC186.07C: SPAC186.07cdelta (deletion, cell growth assay) PMID:37787768
- SPOM_SPAC1B2.06: SPAC1B2.06delta (deletion, cell growth assay) PMID:37787768
- SPOM_SPAC1B3.20: SPAC1B3.20delta (deletion, cell growth assay) PMID:37787768
- SPOM_SPAC1F12.04C: SPAC1F12.04cdelta (deletion, cell growth assay) PMID:37787768
- SPOM_SPAC1F12.10C: SPAC1F12.10cdelta (deletion, cell growth assay) PMID:37787768
- SPOM_SPAC227.17C: rea1delta (deletion, cell growth assay) PMID:37787768
- SPOM_SPAC22G7.03: SPAC22G7.03delta (deletion, cell growth assay) PMID:37787768
- SPOM_SPAC23A1.14C: SPAC23A1.14cdelta (deletion, cell growth assay) PMID:37787768
- SPOM_SPAC23C11.07: SPAC23C11.07delta (deletion, cell growth assay) PMID:37787768
- SPOM_SPAC23C4.04C: SPAC23C4.04cdelta (deletion, cell growth assay) PMID:37787768
- SPOM_SPAC23H4.21: SPAC23H4.21delta (deletion, cell growth assay) PMID:37787768
- SPOM_SPAC24B11.07C: SPAC24B11.07cdelta (deletion, cell growth assay) PMID:37787768
- SPOM_SPAC24H6.13: SPAC24H6.13delta (deletion, cell growth assay) PMID:37787768
- SPOM_SPAC27E2.03C: ola1delta (deletion, cell growth assay) PMID:34984977; ola1delta (deletion, cell growth assay) PMID:37787768
- SPOM_SPAC27E2.11C: SPAC27E2.11cdelta (deletion, cell growth assay) PMID:37787768
- SPOM_SPAC27E2.12: SPAC27E2.12delta (deletion, cell growth assay) PMID:37787768
- SPOM_SPAC29E6.07: SPAC29E6.07delta (deletion, cell growth assay) PMID:37787768
- SPOM_SPAC2F3.07C: SPAC2F3.07cdelta (deletion, cell growth assay) PMID:37787768
- SPOM_SPAC2H10.04: SPAC2H10.04delta (deletion, cell growth assay) PMID:37787768
- SPOM_SPAC30C2.08: SPAC30C2.08delta (deletion, cell growth assay) PMID:37787768
- SPOM_SPAC343.21: SPAC343.21delta (deletion, cell growth assay) PMID:37787768
- SPOM_SPAC3F10.12C: SPAC3F10.12cdelta (deletion, cell growth assay) PMID:37787768
- SPOM_SPAC3G6.05: mpv17delta (deletion, cell growth assay) PMID:37787768
- SPOM_SPAC3H1.08C: SPAC3H1.08cdelta (deletion, cell growth assay) PMID:34984977
- SPOM_SPAC458.02C: SPAC458.02cdelta (deletion, cell growth assay) PMID:37787768
- SPOM_SPAC56E4.03: SPAC56E4.03delta (deletion, cell growth assay) PMID:37787768
- SPOM_SPAC56F8.12 (uncharacterized protein): SPAC56F8.12delta (deletion, cell growth assay) PMID:37787768
- SPOM_SPAC5D6.04: SPAC5D6.04delta (deletion, cell growth assay) PMID:37787768
- SPOM_SPAC607.02C: SPAC607.02cdelta (deletion, cell growth assay) PMID:37787768
- SPOM_SPAC644.09: SPAC644.09delta (deletion, cell growth assay) PMID:37787768
- SPOM_SPAC683.02C: SPAC683.02cdelta (deletion, cell growth assay) PMID:37787768
- SPOM_SPAC694.02: SPAC694.02delta (deletion, cell viability assay) PMID:34984977
- SPOM_SPAC694.04C: myg1delta (deletion, cell growth assay) PMID:37787768
- SPOM_SPAC6B12.14C: SPAC6B12.14cdelta (deletion, cell growth assay) PMID:37787768
- SPOM_SPAC7D4.12C: SPAC7D4.12cdelta (deletion, cell growth assay) PMID:37787768
- SPOM_SPAC824.03C: SPAC824.03cdelta (deletion, cell growth assay) PMID:37787768
- SPOM_SPAC824.09C: age1delta (deletion, cell growth assay) PMID:37787768
- SPOM_SPAC8C9.04: SPAC8C9.04delta (deletion, cell growth assay) PMID:37787768
- SPOM_SPAC8E11.06: SPAC8E11.06delta (deletion, cell growth assay) PMID:37787768
- SPOM_SPAC8F11.08C: SPAC8F11.08cdelta (deletion, cell growth assay) PMID:37787768
- SPOM_SPAC977.03: SPAC977.03delta (deletion, cell growth assay) PMID:37787768
- SPOM_SPAC977.06 (uncharacterized protein): SPAC977.06delta (deletion, cell growth assay) PMID:37787768
- SPOM_SPAC977.14C: SPAC977.14cdelta (deletion, cell growth assay) PMID:37787768
- SPOM_SPACUNK4.15: SPACUNK4.15delta (deletion, cell growth assay) PMID:37787768
- SPOM_SPACUNK4.17: SPACUNK4.17delta (deletion, cell growth assay) PMID:34984977
- SPOM_SPAP14E8.05C (uncharacterized protein): SPAP14E8.05cdelta (deletion, cell growth assay) PMID:37787768
- SPOM_SPAP27G11.12: hid3delta (deletion, cell growth assay) PMID:37787768
- SPOM_SPAP27G11.14C: SPAP27G11.14cdelta (deletion, cell growth assay) PMID:37787768
- SPOM_SPAP32A8.02: SPAP32A8.02delta (deletion, cell growth assay) PMID:37787768
- SPOM_SPAP8A3.07C: aro3delta (deletion, cell growth assay) PMID:37787768
- SPOM_SPAPB1A10.13: SPAPB1A10.13delta (deletion, cell growth assay) PMID:37787768
- SPOM_SPAPB1A11.03: SPAPB1A11.03delta (deletion, cell growth assay) PMID:37787768
- SPOM_SPAPB24D3.02C: SPAPB24D3.02cdelta (deletion, cell growth assay) PMID:37787768
- SPOM_SPAPB24D3.08C: SPAPB24D3.08cdelta (deletion, cell growth assay) PMID:37787768
- SPOM_SPAPB2B4.07: SPAPB2B4.07delta (deletion, cell growth assay) PMID:37787768
- SPOM_SPAPB8E5.08: SPAPB8E5.08delta (deletion, cell growth assay) PMID:37787768
- SPOM_SPBC1271.03C: SPBC1271.03cdelta (deletion, cell growth assay) PMID:37787768
- SPOM_SPBC1271.07C: SPBC1271.07cdelta (deletion, cell growth assay) PMID:37787768
- SPOM_SPBC12C2.03C: SPBC12C2.03cdelta (deletion, cell growth assay) PMID:37787768
- SPOM_SPBC12D12.05C: SPBC12D12.05cdelta (deletion, cell growth assay) PMID:37787768
- SPOM_SPBC14C8.15 (triglyceride lipase-cholesterol esterase): SPBC14C8.15delta (deletion, cell viability assay) PMID:34984977
- SPOM_SPBC1604.03C: SPBC1604.03cdelta (deletion, cell growth assay) PMID:37787768
- SPOM_SPBC1604.04: SPBC1604.04delta (deletion, cell growth assay) PMID:37787768
- SPOM_SPBC1604.12: SPBC1604.12delta (deletion, cell growth assay) PMID:37787768
- SPOM_SPBC1683.12: SPBC1683.12delta (deletion, cell growth assay) PMID:37787768
- SPOM_SPBC1685.17 (uncharacterized protein): SPBC1685.17delta (deletion, cell growth assay) PMID:37787768
- SPOM_SPBC16E9.20: SPBC16E9.20delta (deletion, cell growth assay) PMID:37787768
- SPOM_SPBC16H5.08C: SPBC16H5.08cdelta (deletion, cell growth assay) PMID:37787768
- SPOM_SPBC16H5.12C: SPBC16H5.12cdelta (deletion, cell growth assay) PMID:37787768
- SPOM_SPBC1709.16C: SPBC1709.16cdelta (deletion, cell growth assay) PMID:37787768
- SPOM_SPBC17A3.05C: SPBC17A3.05cdelta (deletion, cell growth assay) PMID:37787768
- SPOM_SPBC17A3.06 (phosphoprotein phosphatase): SPBC17A3.06delta (deletion, cell growth assay) PMID:37787768
- SPOM_SPBC1861.05: SPBC1861.05delta (deletion, cell growth assay) PMID:37787768
- SPOM_SPBC18A7.02C: SPBC18A7.02cdelta (deletion, cell growth assay) PMID:37787768
- SPOM_SPBC18E5.08: SPBC18E5.08delta (deletion, cell growth assay) PMID:37787768
- SPOM_SPBC18E5.09C: SPBC18E5.09cdelta (deletion, cell growth assay) PMID:37787768
- SPOM_SPBC18E5.10: SPBC18E5.10delta (deletion, cell growth assay) PMID:37787768
- SPOM_SPBC18E5.14C: SPBC18E5.14cdelta (deletion, cell growth assay) PMID:37787768
- SPOM_SPBC18H10.05 (WD repeat-containing protein): SPBC18H10.05delta (deletion, cell viability assay) PMID:34984977
- SPOM_SPBC1921.04C: SPBC1921.04cdelta (deletion, cell growth assay) PMID:37787768
- SPOM_SPBC19C7.11: SPBC19C7.11delta (deletion, cell growth assay) PMID:37787768
- SPOM_SPBC1A4.04: SPBC1A4.04delta (deletion, cell growth assay) PMID:37787768
- SPOM_SPBC20F10.03: SPBC20F10.03delta (deletion, cell growth assay) PMID:37787768
- SPOM_SPBC21.03C: SPBC21.03cdelta (deletion, cell growth assay) PMID:37787768
- SPOM_SPBC21C3.12C: SPBC21C3.12cdelta (deletion, cell growth assay) PMID:37787768
- SPOM_SPBC23G7.10C: SPBC23G7.10cdelta (deletion, cell growth assay) PMID:37787768
- SPOM_SPBC23G7.13C: SPBC23G7.13cdelta (deletion, cell growth assay) PMID:37787768
- SPOM_SPBC25B2.08: SPBC25B2.08delta (deletion, cell growth assay) PMID:37787768
- SPOM_SPBC25B2.10: cru1delta (deletion, cell growth assay) PMID:37787768
- SPOM_SPBC28E12.02: SPBC28E12.02delta (deletion, cell growth assay) PMID:37787768
- SPOM_SPBC2A9.02: SPBC2A9.02delta (deletion, cell growth assay) PMID:37787768
- SPOM_SPBC30B4.09 (uncharacterized protein): SPBC30B4.09delta (deletion, cell growth assay) PMID:37787768
- SPOM_SPBC32H8.15: SPBC32H8.15delta (deletion, cell growth assay) PMID:37787768
- SPOM_SPBC336.16 (uncharacterized protein): SPBC336.16delta (deletion, cell growth assay) PMID:37787768
- SPOM_SPBC365.16: SPBC365.16delta (deletion, cell growth assay) PMID:37787768
- SPOM_SPBC3E7.07C: SPBC3E7.07cdelta (deletion, cell growth assay) PMID:37787768
- SPOM_SPBC3E7.09: SPBC3E7.09delta (deletion, cell growth assay) PMID:37787768
- SPOM_SPBC3H7.05C: acn1delta (deletion, cell growth assay) PMID:37787768
- SPOM_SPBC4.02C: SPBC4.02cdelta (deletion, cell growth assay) PMID:37787768
- SPOM_SPBC557.02C: SPBC557.02cdelta (deletion, cell growth assay) PMID:37787768
- SPOM_SPBC56F2.05C: SPBC56F2.05cdelta (deletion, cell growth assay) PMID:37787768
- SPOM_SPBC577.11: SPBC577.11delta (deletion, cell growth assay) PMID:37787768
- SPOM_SPBC651.04 (uncharacterized protein): SPBC651.04delta (deletion, cell growth assay) PMID:37787768
- SPOM_SPBC660.17C: SPBC660.17cdelta (deletion, cell growth assay) PMID:37787768
- SPOM_SPBC713.07C: SPBC713.07cdelta (deletion, cell growth assay) PMID:37787768
- SPOM_SPBC713.09: SPBC713.09delta (deletion, cell growth assay) PMID:37787768
- SPOM_SPBC800.14C: SPBC800.14cdelta (deletion, cell growth assay) PMID:37787768
- SPOM_SPBC887.02: SPBC887.02delta (deletion, cell growth assay) PMID:37787768
- SPOM_SPBC887.17: SPBC887.17delta (deletion, cell growth assay) PMID:37787768
- SPOM_SPBC8D2.18C: sah1delta (deletion, cell growth assay) PMID:37787768
- SPOM_SPBC8E4.04: SPBC8E4.04delta (deletion, cell growth assay) PMID:37787768
- SPOM_SPBCPT2R1.03: SPBCPT2R1.03delta (deletion, cell growth assay) PMID:37787768
- SPOM_SPBP23A10.17: SPBP23A10.17delta (deletion, cell growth assay) PMID:37787768
- SPOM_SPBP35G2.04C: SPBP35G2.04cdelta (deletion, cell growth assay) PMID:37787768
- SPOM_SPBP35G2.17: SPBP35G2.17delta (deletion, cell growth assay) PMID:37787768
- SPOM_SPBP4H10.07: SPBP4H10.07delta (deletion, cell growth assay) PMID:37787768
- SPOM_SPBP8B7.32: SPBP8B7.32delta (deletion, cell growth assay) PMID:37787768
- SPOM_SPBPB10D8.04C: ssu1delta (deletion, cell growth assay) PMID:37787768
- SPOM_SPBPB21E7.05: SPBPB21E7.05delta (deletion, cell growth assay) PMID:37787768
- SPOM_SPBPJ4664.05: aig1delta (deletion, cell growth assay) PMID:37787768
- SPOM_SPCC1235.01 (uncharacterized protein): SPCC1235.01delta (deletion, cell growth assay) PMID:37787768
- SPOM_SPCC1235.17: SPCC1235.17delta (deletion, cell growth assay) PMID:37787768
- SPOM_SPCC1235.18: SPCC1235.18delta (deletion, cell growth assay) PMID:37787768
- SPOM_SPCC1259.16: SPCC1259.16delta (deletion, cell growth assay) PMID:37787768
- SPOM_SPCC1322.09 (uncharacterized protein): SPCC1322.09delta (deletion, cell growth assay) PMID:37787768
- SPOM_SPCC13B11.02C: SPCC13B11.02cdelta (deletion, cell growth assay) PMID:37787768
- SPOM_SPCC13B11.03C: SPCC13B11.03cdelta (deletion, cell growth assay) PMID:37787768
- SPOM_SPCC1620.13: SPCC1620.13delta (deletion, cell growth assay) PMID:37787768
- SPOM_SPCC16A11.15C: SPCC16A11.15cdelta (deletion, cell growth assay) PMID:37787768
- SPOM_SPCC16C4.04: pex26delta (deletion, cell growth assay) PMID:37787768
- SPOM_SPCC18.10: SPCC18.10delta (deletion, cell growth assay) PMID:37787768
- SPOM_SPCC18.17C: hsm3delta (deletion, cell growth assay) PMID:37787768
- SPOM_SPCC18.20 (uncharacterized protein): SPCC18.20delta (deletion, cell growth assay) PMID:37787768
- SPOM_SPCC1840.07C: SPCC1840.07cdelta (deletion, cell growth assay) PMID:37787768
- SPOM_SPCC285.05: SPCC285.05delta (deletion, cell growth assay) PMID:37787768
- SPOM_SPCC297.05: SPCC297.05delta (deletion, cell growth assay) PMID:37787768
- SPOM_SPCC297.06C: SPCC297.06cdelta (deletion, cell growth assay) PMID:37787768
- SPOM_SPCC320.03: rgt1delta (deletion, cell viability assay) PMID:34984977
- SPOM_SPCC320.05: sul3delta (deletion, cell growth assay) PMID:37787768
- SPOM_SPCC330.19C: SPCC330.19cdelta (deletion, cell growth assay) PMID:37787768
- SPOM_SPCC417.16: SPCC417.16delta (deletion, cell growth assay) PMID:37787768
- SPOM_SPCC4B3.13: SPCC4B3.13delta (deletion, cell growth assay) PMID:37787768
- SPOM_SPCC4G3.12C: SPCC4G3.12cdelta (deletion, cell viability assay) PMID:34984977
- SPOM_SPCC569.01C: SPCC569.01cdelta (deletion, cell growth assay) PMID:37787768
- SPOM_SPCC594.04C: SPCC594.04cdelta (deletion, cell growth assay) PMID:37787768
- SPOM_SPCC613.01: SPCC613.01delta (deletion, cell growth assay) PMID:37787768
- SPOM_SPCC63.13: SPCC63.13delta (deletion, cell growth assay) PMID:37787768
- SPOM_SPCC645.12C: SPCC645.12cdelta (deletion, cell growth assay) PMID:37787768
- SPOM_SPCC663.18: SPCC663.18delta (deletion, cell growth assay) PMID:37787768
- SPOM_SPCC757.02C: SPCC757.02cdelta (deletion, cell growth assay) PMID:37787768
- SPOM_SPCC757.13: SPCC757.13delta (deletion, cell growth assay) PMID:37787768
- SPOM_SPCC794.16: SPCC794.16delta (deletion, cell growth assay) PMID:37787768
- SPOM_SPCPB1C11.03: SPCPB1C11.03delta (deletion, cell growth assay) PMID:37787768
- SPOM_SPNCRNA.189: SPNCRNA.189delta (deletion, cell growth assay) PMID:34984977
- SPOM_SPNCRNA.941: SPNCRNA.236delta145-922 (partial_nucleotide_deletion, cell growth assay) PMID:34984977
- sqs2: sqs2delta (deletion, cell growth assay) PMID:37787768
- srb11: srb11delta (deletion, cell growth assay) PMID:37787768
- sro7: sro7delta (deletion, cell growth assay) PMID:37787768
- srp1: srp1delta (deletion, cell growth assay) PMID:37787768
- srp40: srp40delta (deletion, cell growth assay) PMID:37787768
- ssb3: ssb3delta (deletion, cell growth assay) PMID:37787768
- ssn6: ssn6delta (deletion, cell growth assay) PMID:37787768
- ssr4: ssr4delta (deletion, cell growth assay) PMID:37787768
- sst2: sst2delta (deletion, cell growth assay) PMID:37787768
- sst4: sst4delta (deletion, cell growth assay) PMID:37787768
- sst6: sst6delta (deletion, cell growth assay) PMID:37787768
- ssu72: ssu72delta (deletion, cell growth assay) PMID:37787768
- stc1: stc1delta (deletion, cell growth assay) PMID:37787768
- ste24: ste24delta (deletion, cell growth assay) PMID:37787768
- sti1: sti1delta (deletion, cell growth assay) PMID:37787768
- stm1 (G-protein-coupled receptor Stm1): stm1delta (deletion, cell growth assay) PMID:37787768
- sua1 (sulfate adenylyltransferase): sua1delta (deletion, cell growth assay) PMID:37787768
- sul1: sul1delta (deletion, cell growth assay) PMID:37787768
- sur2: sur2delta (deletion, cell growth assay) PMID:37787768
- svf2: svf2delta (deletion, cell growth assay) PMID:37787768
- svp26: svp26delta (deletion, cell growth assay) PMID:37787768
- swd1: swd1delta (deletion, cell growth assay) PMID:37787768
- swd22: swd22delta (deletion, cell growth assay) PMID:37787768
- swd3: swd3delta (deletion, cell growth assay) PMID:37787768
- swi3: swi3delta (deletion, cell growth assay) PMID:37787768
- swi5: swi5delta (deletion, cell growth assay) PMID:37787768
- swi6 (heterochromatin (HP1) family chromodomain protein Swi6): swi6delta (deletion, cell growth assay) PMID:37787768
- swt1: swt1delta (deletion, cell growth assay) PMID:37787768
- syj1: syj1delta (deletion, cell growth assay) PMID:37787768
- syo2: syo2delta (deletion, cell growth assay) PMID:37787768
- tah18: tah18delta (deletion, cell growth assay) PMID:37787768
- tam5: tam5delta (deletion, cell growth assay) PMID:37787768
- tam6: dmo2delta (deletion, cell growth assay) PMID:37787768
- tas3: tas3delta (deletion, cell growth assay) PMID:37787768
- tcb1: tcb1delta (deletion, cell growth assay) PMID:37787768
- tcb3 (tricalbin): tcb3delta (deletion, cell growth assay) PMID:37787768
- tdh1: tdh1delta (deletion, cell growth assay) PMID:37787768
- tdp1: tdp1delta (deletion, cell growth assay) PMID:37787768
- tea2: tea2delta (deletion, cell growth assay) PMID:37787768
- tfb6 (transcription factor TFIIH complex subunit Tfb6): tfb6delta (deletion, cell growth assay) PMID:37787768
- tfs1: tfs1delta (deletion, cell viability assay) PMID:34984977
- tgs1: tgs1delta (deletion, cell growth assay) PMID:37787768
- thc1: thc1delta (deletion, cell growth assay) PMID:37787768
- thf1: thf1delta (deletion, cell growth assay) PMID:37787768
- thi1: thi1delta (deletion, cell growth assay) PMID:37787768
- thi201: thi201delta (deletion, cell growth assay) PMID:37787768
- thi4: thi4delta (deletion, cell growth assay) PMID:37787768
- tho5: tho5delta (deletion, cell growth assay) PMID:37787768
- tif308: tif308delta (deletion, cell growth assay) PMID:34984977
- tif310 (translation initiation factor eIF3j (p35)): tif310delta (deletion, cell growth assay) PMID:34984977
- tif452: tif452delta (deletion, cell growth assay) PMID:37787768
- tim8 (TIM22 inner membrane protein import complex subunit Tim8): tim8delta (deletion, cell growth assay) PMID:37787768
- tip1: tip1delta (deletion, cell growth assay) PMID:37787768
- tip41: tip41delta (deletion, cell growth assay) PMID:37787768
- tit1: tit1delta (deletion, cell growth assay) PMID:37787768
- tlc4: tlc4delta (deletion, cell viability assay) PMID:34984977
- tlg2: tlg2delta (deletion, cell growth assay) PMID:37787768
- tma20: tma20delta (deletion, cell growth assay) PMID:37787768
- tma22: tma22delta (deletion, cell growth assay) PMID:37787768
- tma23: tma23delta (deletion, cell growth assay) PMID:37787768
- tmf1: tmf1delta (deletion, cell growth assay) PMID:37787768
- toe1: toe1delta (deletion, cell growth assay) PMID:37787768
- tom7: tom7delta (deletion, cell growth assay) PMID:37787768
- tor1: tor1delta (deletion, cell growth assay) PMID:34984977; tor1delta (deletion, cell growth assay) PMID:37787768
- tos4: tos4delta (deletion, cell growth assay) PMID:37787768
- tpp1: tpp1delta (deletion, cell growth assay) PMID:37787768
- trk2: trk2delta (deletion, cell growth assay) PMID:37787768
- trm1: trm1delta (deletion, cell growth assay) PMID:37787768
- trm10: trm10delta (deletion, cell growth assay) PMID:37787768
- trm140 (tRNA (cytosine) methyltransferase): trm140delta (deletion, cell growth assay) PMID:37787768
- trm2: trm2delta (deletion, cell growth assay) PMID:37787768
- trm401 (tRNA (cytosine-5-)-methyltransferase): trm401delta (deletion, cell growth assay) PMID:37787768
- trm5: trm5delta (deletion, cell growth assay) PMID:37787768
- trm734: trm734delta (deletion, cell growth assay) PMID:37787768
- trm8: trm8delta (deletion, cell growth assay) PMID:37787768
- trm82: trm82delta (deletion, cell growth assay) PMID:37787768
- trs130: trs130delta (deletion, cell growth assay) PMID:37787768
- trt1: trt1delta (deletion, cell growth assay) PMID:37787768
- trx2: trx2delta (deletion, cell growth assay) PMID:37787768
- tsr401: tsr401delta (deletion, cell growth assay) PMID:37787768
- tts1: tts1delta (deletion, cell growth assay) PMID:37787768
- tum1: tum1delta (deletion, cell growth assay) PMID:37787768
- tup12: tup12delta (deletion, cell growth assay) PMID:37787768
- txc1: txc1delta (deletion, cell growth assay) PMID:37787768
- uap1: uap1delta (deletion, cell growth assay) PMID:37787768
- uba42: uba42delta (deletion, cell growth assay) PMID:37787768
- ubc12: ubc12delta (deletion, cell growth assay) PMID:37787768
- ubc16: pex4delta (deletion, cell growth assay) PMID:37787768
- ubc6: ubc6delta (deletion, cell growth assay) PMID:37787768
- ubc7: ubc7delta (deletion, cell growth assay) PMID:37787768
- ubc8 (ubiquitin conjugating enzyme Ubc8): ubc8delta (deletion, cell growth assay) PMID:37787768
- ubi1 (ubiquitin-60S ribosomal protein L40 fusion protein): ubi1delta (deletion, cell growth assay) PMID:37787768
- ubi4: ubi4delta (deletion, cell growth assay) PMID:37787768
- ubi5: ubi5delta (deletion, cell growth assay) PMID:37787768
- ubp1 (ubiquitin hydrolase Ubp1): ubp1delta (deletion, cell growth assay) PMID:37787768
- ubp11: ubp11delta (deletion, cell growth assay) PMID:37787768
- ubp14: ubp14delta (deletion, cell growth assay) PMID:37787768
- ubp16: ubp16delta (deletion, cell growth assay) PMID:37787768
- ubp5: ubp5delta (deletion, cell growth assay) PMID:37787768
- ubp6: ubp6delta (deletion, cell growth assay) PMID:37787768
- ubp8: ubp8delta (deletion, cell growth assay) PMID:37787768
- ubr1: ubr1delta (deletion, cell growth assay) PMID:37787768
- ubr11: ubr11delta (deletion, cell growth assay) PMID:37787768
- ubx2: ubx2delta (deletion, cell growth assay) PMID:37787768
- uck2: uck2delta (deletion, cell growth assay) PMID:37787768
- uge1 (UDP-glucose 4-epimerase Uge1): uge1delta (deletion, cell growth assay) PMID:37787768
- ups2: ups2delta (deletion, cell growth assay) PMID:37787768
- ura1: ura1delta (deletion, cell growth assay) PMID:37787768
- ura2: ura2delta (deletion, cell growth assay) PMID:37787768
- ura5: ura5delta (deletion, cell growth assay) PMID:37787768
- urg1: urg1delta (deletion, cell growth assay) PMID:37787768
- uri1: uri1delta (deletion, cell growth assay) PMID:37787768
- uro1: uro1delta (deletion, cell growth assay) PMID:37787768
- utp502 (ribonucleoprotein complex protein Utp502): utp502delta (deletion, cell growth assay) PMID:37787768
- uvi15: uvi15delta (deletion, cell growth assay) PMID:37787768
- vac14: vac14delta (deletion, cell growth assay) PMID:37787768
- vac7: vac7delta (deletion, cell growth assay) PMID:37787768
- vas2: vas2delta (deletion, cell growth assay) PMID:37787768
- vba2: vba2delta (deletion, cell growth assay) PMID:37787768
- vcx1: vcx1delta (deletion, cell growth assay) PMID:37787768
- vps10: vps10delta (deletion, cell growth assay) PMID:37787768
- vps11: vps11delta (deletion, cell growth assay) PMID:37787768
- vps1301 (lipid transfer protein): vps1301delta (deletion, cell growth assay) PMID:37787768
- vps17 (retromer complex subunit Vps17): vps17delta (deletion, cell growth assay) PMID:37787768
- vps20: vps20delta (deletion, cell growth assay) PMID:37787768
- vps24: vps24delta (deletion, cell growth assay) PMID:37787768
- vps25: vps25delta (deletion, cell growth assay) PMID:37787768
- vps26: vps26delta (deletion, cell growth assay) PMID:37787768
- vps28: vps28delta (deletion, cell growth assay) PMID:37787768
- vps3: vps3delta (deletion, cell growth assay) PMID:37787768
- vps33: vps33delta (deletion, cell growth assay) PMID:12868054
- vps35: vps35delta (deletion, cell growth assay) PMID:37787768
- vps36: vps36delta (deletion, cell growth assay) PMID:37787768
- vps38: vps38delta (deletion, cell growth assay) PMID:37787768
- vps4: vps4delta (deletion, cell growth assay) PMID:37787768
- vps41: vps41delta (deletion, cell growth assay) PMID:37787768
- vps45: vps45delta (deletion, cell growth assay) PMID:37787768
- vps5: vps5delta (deletion, cell growth assay) PMID:37787768
- vps66: vps66delta (deletion, cell growth assay) PMID:37787768
- vps68: vps68delta (deletion, cell growth assay) PMID:37787768
- vps71 (Swr1 complex histone chaperone module subunit Vps71): vps71delta (deletion, cell growth assay) PMID:37787768
- vps8: vps8delta (deletion, cell growth assay) PMID:37787768
- vps901: vps901delta (deletion, cell growth assay) PMID:37787768
- vrp1: vrp1delta (deletion, cell growth assay) PMID:37787768
- vsl1 (SNARE protein Vam7): vsl1delta (deletion, cell growth assay) PMID:37787768
- vtc4: vtc4delta (deletion, cell growth assay) PMID:37787768
- wbp4: wbp4delta (deletion, cell growth assay) PMID:37787768
- wdr7: wdr7delta (deletion, cell growth assay) PMID:37787768
- whi5: whi5delta (deletion, cell growth assay) PMID:37787768
- win1: win1delta (deletion, cell growth assay) PMID:37787768
- wis1: wis1delta (deletion, cell growth assay) PMID:37787768
- wis2 (cyclophilin family peptidyl-prolyl cis-trans isomerase Wis2): wis2delta (deletion, cell growth assay) PMID:37787768
- wis4: wis4delta (deletion, cell growth assay) PMID:37787768
- wsp1: wsp1delta (deletion, cell growth assay) PMID:37787768
- wtf16: wtf16delta (deletion, cell growth assay) PMID:37787768
- wtf20: wtf20delta (deletion, cell growth assay) PMID:37787768
- wwm2: wwm2delta (deletion, cell growth assay) PMID:37787768
- yam8: yam8delta (deletion, cell growth assay) PMID:37787768
- yar1: yar1delta (deletion, cell growth assay) PMID:37787768
- yea4: yea4delta (deletion, cell growth assay) PMID:37787768
- yip3: yip3delta (deletion, cell growth assay) PMID:37787768
- ymr1 (myotubularin family phosphatidylinositol-3-phosphatase): ymr1delta (deletion, cell growth assay) PMID:37787768
- yop1: yop1delta (deletion, cell growth assay) PMID:37787768
- yox1: yox1delta (deletion, cell growth assay) PMID:37787768
- ypa1: ypa1delta (deletion, cell growth assay) PMID:37787768
- ypf1 (aspartic endopeptidase Ypf1): ypf1delta (deletion, cell growth assay) PMID:37787768
- ypt7: ypt7delta (deletion, cell growth assay) PMID:37787768
- ypt71: ypt71delta (deletion, cell growth assay) PMID:37787768
- ysa1: ysa1delta (deletion, cell growth assay) PMID:37787768
- yta12: yta12delta (deletion, cell growth assay) PMID:37787768
- zds1: zds1delta (deletion, cell growth assay) PMID:37787768
- zhf1: zhf1delta (deletion, cell growth assay) PMID:37787768
- zip1: zip1delta (deletion, cell growth assay) PMID:37787768
- zip3 (ZIP zinc transporter 1): zip3delta (deletion, cell growth assay) PMID:37787768
- zrt1: zrt1delta (deletion, cell growth assay) PMID:37787768

Phenotype: sensitive to vanadate
A phenotype observed in the vegetative growth phase of the life cycle in which cells show increased sensitivity to vanadate ions (VO4(3-)). Cells stop growing (and may die) at a concentration of vanadate ions that allows wild type cells to grow.
Identifier: FYPO:0003656
Synonyms: hypersensitive to vanadate; sensitive to vanadate during vegetative growth; sensitive to vanadate ions; sensitive to vanadate(3-)
Parent terms: is a increased sensitivity to chemical during vegetative growth
